# FOXO3 (forkhead box O3)

Organism: Homo sapiens
Source: DoRothEA
Confidence scale: A (highest, curated) to E (lowest, predicted from motifs or co-expression)

Confidence A, negative mode of regulation (3):
- CCND1 (cyclin D1)
- CCND2 (cyclin D2)
- PLAU (plasminogen activator, urokinase)

Confidence A, positive mode of regulation (35):
- ABCB1 (ATP binding cassette subfamily B member 1)
- AR (androgen receptor)
- BCL2L11 (BCL2 like 11)
- BCL6 (BCL6 transcription repressor)
- BNIP3L (BCL2 interacting protein 3 like)
- CAT (catalase)
- CBLB (Cbl proto-oncogene B)
- CCNG2 (cyclin G2)
- CDKN1A (cyclin dependent kinase inhibitor 1A)
- CDKN2B (cyclin dependent kinase inhibitor 2B)
- CDKN2D (cyclin dependent kinase inhibitor 2D)
- CITED2 (Cbp/p300 interacting transactivator with ED-rich tail 2)
- DUSP5 (dual specificity phosphatase 5)
- DUSP6 (dual specificity phosphatase 6)
- ESR1 (estrogen receptor 1)
- FASLG (Fas ligand)
- FBXO32 (F-box protein 32)
- FOXO1 (forkhead box O1)
- G6PC1 (glucose-6-phosphatase catalytic subunit 1)
- GADD45A (growth arrest and DNA damage inducible alpha)
- GALT (galactose-1-phosphate uridylyltransferase)
- HBP1 (HMG-box transcription factor 1)
- ID1 (inhibitor of DNA binding 1)
- JAK1 (Janus kinase 1)
- KLF4 (KLF transcription factor 4)
- NOS3 (nitric oxide synthase 3)
- PIK3CA (phosphatidylinositol-4,5-bisphosphate 3-kinase catalytic subunit alpha)
- PINK1 (PTEN induced kinase 1)
- PRDX3 (peroxiredoxin 3)
- RBL2 (RB transcriptional corepressor like 2)
- SIRT1 (sirtuin 1)
- SOD2 (superoxide dismutase 2)
- STK11 (serine/threonine kinase 11)
- TNFSF10 (TNF superfamily member 10)
- TXNIP (thioredoxin interacting protein)
